miR-137 (seed UAUUGCU)
Homo sapiens, TargetScanHuman 8.0

Members: hsa-miR-137 UUAUUGCUUAAGAAUACGCGUAG

Method: default predictions from seed matches in 3' UTRs; a lower score predicts stronger repression

Cumulative weighted context++ score -0.4 or lower (143):
EHBP1L1, UNC79, LURAP1L, SS18, C11orf87, EIF1, HMGN3, STK3, AP3S1, MRGBP, CCNI, JADE1, SBSPON, YBX3, RNASE6, STAC, ESRRA, C21orf91, APPL2, FAM117B, NT5DC2, NETO1, KLF15, DMRT3, TBC1D19,
SLC46A3, SLC35A4, GPR158, JDP2, MITF, RGS7BP, SIK1, E2F6, GPX7, KCNAB3, ZC3H3, CXCL12, KLHL10, PDCD6, NATD1, IFT20, NEUROD4, KCNMB2, ZFP36L2, HLF, SWT1, FAM3C, CA7, DCDC2, SLC1A5,
CYYR1, PPARGC1A, VASH2, AKT2, MBTPS2, CLDN22, NCOA2, MAPK10, ZNHIT6, CHORDC1, SLC25A5, UNC93B1, SPATA16, GRIN2A, SLC6A8, GCA, DMRT2, AC106873.4, FMNL2, MARCHF7, PALM2AKAP2, NABP1, VARS1, RPS13, HAPLN2,
LBX1, PPP4R2, ATPAF1, DIPK2A, ST3GAL3, TDRD7, NEUROD1, CACFD1, METTL9, BLOC1S5, GPR137B, CCNG2, PRR16, ZNF710, IFT56, HNRNPDL, TCTN3, ASPH, PROX1, BEND6, NXT2, PRDM1, DRC12, PTPN5, OSGEP,
GJC1, HLA-DQA1, CTSF, CDC37L1, KDELR3, PIAS2, DR1, CNEP1R1, PDLIM3, LEPROT, TMEM218, RAPGEF5, PTN, SGCG, RORA, SERP1, AJUBA, SH3TC1, KLF12, VKORC1, SERPINA3, UBE2G1, MED27, TAF7L, YBX1,
ESRRG, MPP1, RCOR2, MTF1, RWDD4, RAVER2, PRADC1, DFFB, CEP128, TMSB15B, TCF4, AL138847.1, RNF4, NREP, ZBTB21, ABHD6, EPHA7, INPP5A

Score from -0.4 to -0.2 (426):
HK3, DSP, DEXI, EIF4G2, TADA2B, PPP1R14B, MAPKAPK2, BNIP2, EBAG9, RBM41, SPTY2D1, CD69, CEACAM19, SCRT2, GORASP2, FBXW7, FURIN, WNT7A, AIDA, ANXA7, MAN2A1, TMF1, HMGCLL1, ARK2N, DIRAS1,
PWWP2A, NHERF2, PPP1R7, SCRT1, HERPUD2, NR1H4, RNF150, SUGP2, DGKG, ALDH8A1, PDZD2, RRM2B, SLC12A2, RPL15, NRG3, INAFM1, ERG, PAIP1, CHST9, ZBTB37, TENT4A, RASIP1, PTPN4, DCHS2, ZNF449,
SAMD8, CLDN11, FUT9, RSBN1, RSKR, FKBP1C, NPC1, SPRY3, CDC42EP2, ACSL6, TFAP2C, OXR1, THBS4, TMEM87B, IMPA2, USP36, BAZ2A, ARHGAP5, CXXC4, AHR, ZCCHC2, MOB4, GRIP1, MIER3, DCP1A,
UGP2, VPS37A, RPGRIP1L, CUL4A, CAPN2, CPNE8, PTGES2, NAB2, CCZ1, SHROOM2, FAM221B, CCNY, CD2AP, MARCHF8, PRRT4, SIPA1L2, EDIL3, KLF11, CHST1, H3-5, CHRM2, PLEKHO2, ELOVL1, FAM76B, SPHK2,
HCN2, PPTC7, NRXN3, BACH1, VAX1, BNIP3L, HLTF, TAF12, CEP63, SNRK, MBNL2, ETV5, ASPNAT, ELOVL2, NFIB, KIT, HCRT, GNAT1, ATP1B1, TCHP, IRS2, VWA5B2, CEND1, SLC17A6, SLC6A15,
SUZ12, KCND2, ZNF385D, ABHD5, CTDSP2, GULP1, PHF3, INSL5, MPC1, ST18, CSNK1A1, TBX3, KLF4, KLHL17, ADCY2, CDC42, RBM24, LZTS3, STK40, PRKAA1, RCAN2, HYPK, BAG4, CSTF2T, TM4SF1,
TCF12, TSLIG3A, ITPRID2, AACS, BAZ1A, UBE2W, EMCN, PDCL, FITM2, MED1, SAR1B, KDM5B, LUZP2, AC068987.1, JCAD, YTHDC1, TGFA, DVL2, MEGF9, WIF1, GREM2, ARHGEF18, HOXC4, ETFB, DTX2,
OSER1, ZNF516, AGO4, SGPL1, ST13, EN2, FHL3, ZFPM2, RP11-192H23.4, SPMIP4, SH3BP5, SDR39U1, SRSF6, RP11-181C3.1, EIF2S3, ALDH1A2, RREB1, SRPRA, ANKRD13A, PDE1B, RRAGD, B4GALT5, SYT1, DAAM1, RAB9A,
MARK3, RAP2C, CTBP1, ANO4, NEFH, LAPTM4B, LMBR1L, LINGO2, MAFK, DUS2, SRC, USF2, EZH2, RNF138, TPBGL, TFAP2A, TMX1, E2F7, NAA20, UGCG, IDH1, PIP5KL1, LRATD1, MSI1, ADAM23,
TBC1D12, NIPBL, WNT2B, LEMD3, UBLCP1, FGF9, NKPD1, NCK1, PTGFRN, ZNF385A, EPHA5, TMED5, HYCC2, GUCY1A2, NSF, SLC36A4, ANO8, DUSP5, ASXL2, NFATC2, GABRA1, TNC, UBE2G2, TEX44, RNF38,
LIN54, NKAIN1, SSBP3, SLC30A4, PLEKHA5, SLAMF9, CCZ1B, CTTNBP2NL, DNAJB5, AGPAT3, GPCPD1, SCN8A, SLC43A2, MAF, RPL28, TUT1, HTR2C, RPL37, RETREG3, LONRF3, DUSP1, SLMAP, DUSP10, ARID4B, AHCYL1,
NUCKS1, ZFYVE16, ZC3H6, QKI, SSR1, ZBTB7A, SASH3, PEX3, PDS5A, STK38, RCN3, CADPS, ING2, TPCN1, NECAB3, PXN, SZRD1, NOVA1, KRT1, TMEM33, TTC6, PHTF2, ARB2A, VMA21, KDM1A,
PTBP1, RANBP1, MYO1C, GPD2, ERBIN, CALN1, FSTL1, GRM7, STC2, SYN3, BCAP31, MTDH, DUSP4, ADAMTS5, XPO4, PIK3R3, NCKAP5, LRRC10B, PRKAR2B, FNIP1, ENHO, DENND1A, COPS2, L3MBTL4, NCOA3,
ZBTB34, FAM20C, DIRAS2, ZMAT4, SLC5A7, EFEMP2, ADO, UBXN4, MSANTD2, PDHB, FBXL7, GPRC5A, MYO1D, FAM168A, TMEM229B, GALNT1, KHDC4, SLC6A9, TLCD4, PLCB1, HLA-DQA2, SLC67A1, EGR2, THNSL1, DHX40,
MYBPC3, SIRT6, CABLES2, SNX25, GRAMD2B, BEND3, KANK4, WBP1L, MBD6, FXYD6, ARK2C, CTTNBP2, INSYN2B, ANKRD12, GLIS2, ACVR1, NRXN1, GXYLT1, SIK2, SHISA9, OTUD4, TNFAIP1, MXD1, ZNF280C, CD83,
CYB5R4, PABPC4L, DCUN1D1, PCMTD1, PTPN2, PDE7A, TWIST1, HSPE1-MOB4, RASSF8, HIC1, NRG1, RAB11B, CHM, PIAS4, PRKAB1, SPTLC1, PLA2G15, MIA3, ICMT, ZNF804A, HOXD10, PAQR3, UBE2H, FKBP4, PPP1R37,
TMEM132B, C6orf47, KIAA1671, CHGA, MLC1, FNBP1L, FKBP1A, B3GALT2, MBOAT2, ARHGAP44, SYNDIG1, ZNF148, KDM4A, BCL2L13, NECAP1, ARHGAP42, PCGF5, ACTN2, BLZF1, TSNAX, CHST10, PPP1CB, CTNNA3, CYSRT1, CXADR,
SLC6A1

Score weaker than -0.2, or not scored (744):
ABCC9, ABCG4, ABHD13, ABHD17A, ABHD18, ABHD2, ABTB1, ACAP2, ACVR1C, ADCY9, ADGRB3, ADRB1, AFM, AGGF1, AGO1, AGO3, AHCYL2, AHNAK2, AIFM2, AKAP10, ALG14, ALPK3, ALX4, AMD1, AMER2,
AMMECR1, ANGPTL2, ANGPTL3, ANKRD28, ANKRD33B, ANKRD44, ANKRD52, AP1G1, APLN, AQP2, ARF6, ARHGAP31, ARMC1, ARSK, ASH1L, ATG14, ATG7, ATOH8, ATP10A, ATP11A, ATP11B, ATP2A2, ATP2B2, ATXN1, ATXN1L,
ATXN7, AZIN1, B3GALNT2, BACH2, BAIAP2L1, BBX, BCL11B, BCL2L11, BCOR, BCORL1, BDP1, BHLHE22, BICRAL, BMP2K, BMP7, BRD1, BRI3BP, BRWD3, BSN, BTAF1, BTBD1, C1GALT1, C2CD2, C2CD4C, C2orf68,
C8A, CACNA1C, CACNA1D, CACNA1G, CACNA1H, CACNA1I, CACNB2, CADM2, CADPS2, CALCOCO1, CALM3, CAMK2A, CAMK2N1, CAMK4, CAMKK2, CASTOR2, CBARP, CBFA2T2, CCAR1, CCDC167, CCDC85C, CCNJ, CCT6A, CDC42BPA, CDCA7L,
CDH11, CDH12, CDH20, CDH6, CDK19, CDK6, CDK8, CELF2, CEP85L, CERK, CFL2, CHD1, CHD7, CHD9, CHIC1, CHIC2, CHRM3, CILK1, CISD1, CLASP2, CLEC16A, CLGN, CLPB, CNIH4, CNN2,
CNOT6L, CNST, CNTN3, COL19A1, COL24A1, COL5A1, CPD, CPEB3, CPLX1, CPSF6, CREB5, CRKL, CSDC2, CSE1L, CSMD1, CSMD3, CSNK1G3, CSNK2A1, CTDSPL, CUL3, DAB2IP, DAG1, DBN1, DCAF8, DCBLD2,
DCLK2, DCUN1D3, DDI2, DDX3X, DENND11, DENND4B, DENND5B, DESI1, DESI2, DIP2C, DMXL1, DNAJB1, DNAJB12, DNAL1, DNLZ, DNMT3A, DOK6, DPP8, DSCAML1, DSTYK, DUSP16, DUSP8, DYRK1A, EFCAB14, EFHC2,
EFNA2, EFNA3, EFNB2, EFR3A, EGFR, EHD1, EIF3J, EIF4E3, ELAVL3, ELFN2, ELMOD2, ELOVL6, EML3, EML6, EMSY, ENTPD7, EPC2, EPHA4, EPHA8, EPS8, ERBB4, ERP29, EVX2, EXO1, FAHD2A,
FAM135B, FAM167A, FAM184B, FAM222B, FAM47E, FAM78A, FAM81A, FANCM, FAT3, FBN2, FBXL17, FBXL4, FBXO32, FBXO33, FBXO41, FGB, FGD4, FGF11, FGL2, FHIP2B, FLI1, FMC1-LUC7L2, FNDC5, FNIP2, FOXK1,
FOXN3, FOXP1, FOXP4, FRMD6, FRMPD3, FRRS1L, FRS2, FRY, FSTL4, FZD8, GABBR2, GAD2, GAN, GAREM1, GARIN6, GBP2, GDAP2, GDF6, GFPT1, GIGYF1, GINS2, GIPC1, GK5, GLCE, GLRA3,
GNA13, GOLGA3, GPAM, GPAT3, GPATCH8, GPR137C, GPR180, GPR22, GPR26, GPR88, GPRIN3, GRAMD4, GREB1, GRIA1, GRID2, GRIK3, GRK6, GRM2, GRM5, GSK3B, GSPT1, GTF2A1, GTPBP10, H3-3B, HACL2,
HCFC2, HDX, HECW2, HEG1, HERC3, HEY2, HIP1R, HIPK2, HIVEP3, HMBOX1, HNRNPA3, HNRNPU, HOMER1, HOXC8, HOXD11, HOXD12, HTT, IBTK, IDE, IGFBP5, IGLON5, IKZF1, IKZF4, IL1RAPL1, INTS2,
ISM2, ITGA5, ITGA8, ITGA9, JADE2, JAG1, JAKMIP2, JMY, JPH2, KAT2B, KAT5, KCNA1, KCNA2, KCNB1, KCNC1, KCNC2, KCNC3, KCND1, KCNH1, KCNJ3, KCTD12, KDM2A, KDM7A, KIAA1958, KIF3B,
KISS1, KLF2, KLF7, KLHL15, KLHL28, KLHL3, KMT2A, KPNB1, LATS2, LBH, LCOR, LCP2, LDLRAD4, LEMD2, LGI3, LHFPL2, LIFR, LIMCH1, LMTK2, LRCH1, LRP12, LRP6, LRRC20, LRRC4, LRRN3,
LUC7L2, LUZP1, LVRN, MAML1, MAP2K4, MAP3K1, MAP3K20, MAP4K2, MAPK1IP1L, MAPK8, MARCHF9, MARK1, MAX, MBD2, MBD5, MBOAT1, MCTS1, MECP2, MED14, MEF2A, MEGF11, MEIS1, METTL22, MGAT5B, MGLL,
MGRN1, MID2, MIMS2, MINAR1, MKRN2, MLXIP, MOSMO, MSI2, MSRB3, MTMR4, MTSS1, MTUS1, MTUS2, MYO1B, MYO1F, MYT1L, NAA15, NAA25, NACC2, NAGPA, NAT10, NBEA, NBEAL2, NCLN, NCOA1,
NDST1, NECTIN1, NEGR1, NEUROD2, NF1, NFASC, NFATC1, NFIA, NFIX, NFYB, NIPA1, NIPAL1, NKAPD1, NLGN4X, NOTCH1, NOVA2, NPAS3, NR3C1, NRG2, NRP1, NSG1, NSUN4, NTAQ1, NTPCR, NUDCD3,
NUTF2, OGFRL1, OPCML, OPRPN, OSBP2, OSBPL3, OSBPL8, OSTM1, OTUD7A, OTUD7B, OXSR1, PAFAH1B2, PAK3, PALS2, PANX2, PAPLN, PARP8, PAX5, PAXBP1, PBX3, PDCD6IP, PDCL3, PDE10A, PDE3A, PDE4A,
PDE4D, PDGFRA, PGP, PHACTR4, PHF20, PHIP, PHLDB2, PHLPP2, PIK3CA, PIP4K2C, PIP4P2, PITPNA, PITPNM2, PKDCC, PKN2, PLD5, PLEKHA7, PLEKHB2, PLEKHG3, PLK2, PLPPR4, PLXDC2, PLXNA2, PLXNA3, PLXNB2,
PMEPA1, POLR2C, POLR2H, POU6F2, PPARGC1B, PPIC, PPM1E, PPP1R16B, PPP1R9A, PPP2R5C, PPP4R3A, PPP5C, PPP6C, PPP6R2, PPP6R3, PRDM16, PRKAB2, PRKD3, PRPF38B, PSMD12, PTCHD4, PTP4A3, PTPRD, PTRH2, PURA,
PURB, PYGO1, QSER1, QTMAN, RAB11A, RAB35, RAB8A, RAC1, RAD54L2, RALBP1, RANBP2, RANBP9, RAPH1, RASAL2, RASGRF1, RBM12, RBM27, RBMS3, RBPJ, RCC1, RELL2, REPS2, REXO1, RFTN1, RFX6,
RFX7, RHOBTB1, RIC1, RIC8B, RICTOR, RIMKLA, RIMKLB, RIMS3, RIMS4, RMND5A, RNF10, RNF141, RNF152, RNF157, RNF180, RNF39, RORB, RPAP2, RWDD1, RYR2, RYR3, SATB2, SBK1, SBNO1, SCN1A,
SCN1B, SCN2A, SELENOT, SEMA4D, SEPHS1, SEPTIN3, SERBP1, SERPINI1, SESTD1, SETD1B, SETD7, SEZ6L2, SFMBT2, SFPQ, SFXN1, SFXN5, SGO1, SGTB, SH3PXD2B, SHANK2, SHC3, SHISAL1, SHOX, SIPA1L3, SKI,
SKIL, SLAIN1, SLC12A5, SLC12A6, SLC16A10, SLC22A23, SLC24A2, SLC24A3, SLC25A51, SLC30A5, SLC35A1, SLC35E2A, SLC35E2B, SLC39A13, SLC44A1, SLC45A3, SLC4A7, SLC6A17, SLC6A6, SLC8A1, SLC9A7, SLX4, SMARCA5, SMC1A, SMC6,
SMURF1, SMURF2, SNAP91, SNN, SNX27, SOCS6, SORL1, SOX11, SOX6, SP1, SP4, SP9, SPATA13, SPATS2, SPOCK2, SPTBN4, SPTLC2, SRGAP3, SRPK2, SSBP2, SSX2IP, ST6GAL2, STAC2, STC1, STK11,
STK35, STK38L, STRBP, STRIP2, STRN, STT3B, STX17, STX1B, STXBP5L, STYX, SUB1, SULF1, SV2A, SYNCRIP, SYNJ1, SYT7, TAFA5, TARDBP, TBC1D1, TBL1XR1, TBR1, TBX15, TBX18, TCF3, TEAD1,
TECPR2, TEF, TESK2, TET3, TEX2, THRB, TJP1, TMC7, TMEM125, TMEM170B, TMEM184A, TMEM252, TMEM50B, TMTC4, TNIK, TNRC6B, TNXB, TOP1, TOR1B, TOX3, TRAF3, TRAM2, TRIM23, TRIM24, TRIM3,
TRIM33, TRIM67, TRIP12, TRMT2B, TRMT6, TRMT9B, TRPC3, TRPC4, TRPM3, TRPS1, TSC22D2, TSN, TSPAN33, TSSK6, TTC28, TTC9, TULP4, UBE2F, UBE2K, UBE2Z, UBE3C, UBN2, UBTD2, UCHL3, ULK2,
UPF2, USP28, USP30, USP38, USP45, USP46, VGLL2, VPS13A, VPS39, WWC1, WWC2, WWP2, XKR4, XKR7, XRN1, XRRA1, YIPF6, YTHDF3, ZBTB18, ZBTB20, ZBTB38, ZBTB4, ZBTB47, ZBTB7B, ZC3H11A,
ZC3H12C, ZDHHC1, ZDHHC21, ZDHHC3, ZDHHC5, ZEB2, ZMYM2, ZMYND11, ZNF217, ZNF326, ZNF385B, ZNF451, ZNF496, ZNF654, ZNF76, ZNF770, ZNF804B, ZSWIM4, ZZEF1
